Organism: Mus musculus (genes given as human orthologs)
Source: ChEA3, ENCODE ChIP-seq library
Content: genes bound by the factor in one ENCODE ChIP-seq experiment

Putative targets (1724):
AAAS, AAGAB, AAK1, AAMP, ABCB4, ABCB8, ABCC5, ABCD4, ABCF2, ABTB3, ACAA2, ACADS, ACAT2, ACD, ACOT13, ACOX1, ACSF2, ACSF3, ACSS2, ACTL6B, ACTR3B, ACTR6, ADA, ADAM15, ADAM2,
ADAMTSL5, ADCK1, ADGRA2, ADGRG5, ADIPOR1, ADK, ADO, ADORA2B, AFG2A, AGO3, AIFM1, AIFM2, AIMP2, AKAP10, AKAP12, AKIP1, ALDH2, ALDH4A1, ALG11, ALG14, ALG6, ALKBH3, ALYREF, AMER3, ANAPC13,
ANAPC16, ANAPC5, ANKHD1, ANKIB1, ANKLE2, ANKRD13D, ANKRD26, ANKRD27, ANKRD42, ANKRD52, ANKS3, ANKZF1, ANO10, ANTKMT, ANTXR2, ANXA11, ANXA3, ANXA5, AP1M1, AP1S2, AP2A2, AP3S2, AP4E1, AP5B1, AP5Z1,
APAF1, APBA1, APBA3, APBB3, APEH, APEX2, APIP, APOBEC1, APOO, ARAF, ARFGAP3, ARFGEF1, ARHGAP1, ARHGAP9, ARL1, ARL16, ARL2, ARL4D, ARL6IP5, ARL8B, ARMC1, ARMC9, ARMCX4, ARMCX5, ARNT,
ARRB1, ARRDC1, ARSK, ARV1, ASAP3, ASB15, ASCL4, ASF1B, ASRGL1, ASTE1, ASXL2, ATF5, ATF7, ATG10, ATG14, ATM, ATP11B, ATP5MG, ATP5MK, ATP6AP1, ATP6V0A2, ATP6V0C, ATP6V1E1, ATPSCKMT, ATRAID,
ATRIP, ATXN2, AURKA, B3GALT4, B3GAT3, B3GNT7, B4GALNT1, B9D1, BAMBI, BANF1, BBS1, BBS4, BBS5, BBS7, BCL6B, BCL9, BCORL1, BHLHA15, BHLHE40, BICD2, BIN2, BLTP3B, BLVRB, BMP1, BMS1,
BNIP3, BPI, BRAP, BRAT1, BRCA2, BRCC3, BRD8, BRF1, BRF2, BRMS1L, BRWD1, BST2, BTD, BUD13, BZW1, C1GALT1, C1GALT1C1, C2CD3, C2CD4C, CAAP1, CABIN1, CABLES2, CALD1, CALR, CALR3,
CAMK2A, CAMKK2, CAMKMT, CAND2, CANT1, CAPN5, CARM1, CARMIL3, CARS2, CASP8AP2, CASS4, CASTOR1, CASTOR2, CBFA2T2, CBS, CC2D1A, CCDC107, CCDC124, CCDC127, CCDC134, CCDC171, CCDC22, CCDC39, CCDC40, CCDC43,
CCDC50, CCDC57, CCDC59, CCDC61, CCDC62, CCDC66, CCDC69, CCDC74A, CCDC88A, CCNC, CCNE1, CCNG1, CCNO, CCNQP1, CCNT2, CCP110, CCPG1, CCRL2, CCT6B, CCZ1, CD2, CD320, CD37, CD68, CD99L2,
CDADC1, CDC14A, CDC20, CDC42BPB, CDC50A, CDCA7L, CDCA8, CDIP1, CDK10, CDK14, CDK2, CDK20, CDK5R1, CDK5RAP2, CDKN1A, CDKN2AIP, CDR2, CEACAM1, CEBPB, CEBPZ, CECR2, CENATAC, CENPI, CEP120, CEP128,
CEP19, CEP41, CEP83, CEPT1, CERT1, CETN2, CFAP144P1, CFAP36, CFAP43, CFAP44, CFAP65, CFAP91, CFDP1, CGN, CHAF1B, CHCHD3, CHCHD5, CHEK1, CHFR, CHKB, CHMP1A, CHMP6, CHPF2, CHPT1, CHST10,
CIAO3, CIBAR2, CIC, CISD1, CLCN7, CLIP2, CLK2, CLNS1A, CLPP, CLPTM1, CLTA, CLTC, CLYBL, CMTM3, CMTM6, CNKSR3, CNN3, CNNM2, CNOT4, CNOT9, CNPPD1, CNTNAP1, COASY, COMMD4, COMMD5,
COMMD6, COPG1, COPG2, COPS2, COPS6, COPS7B, COPS8, COPS9, COQ10B, COQ9, COTL1, COX10, COX15, COX20, COX4I1, COX7A1, COX7A2, COX7A2L, COX8A, CPLX3, CPM, CPSF2, CPT2, CREG1, CRNKL1,
CRTC1, CRY1, CRYZL1, CSGALNACT1, CSTF2, CTDSPL2, CTSD, CUEDC1, CUTC, CWC25, CXXC1, CYB5R4, CYCS, CYP20A1, CYP2U1, CYRIA, CYSTM1, CYTH2, DAD1, DAG1, DAPK3, DAZAP1, DBT, DCAF5, DCAF7,
DCLRE1B, DCP1A, DCTN5, DCTPP1, DCXR, DDHD2, DDX27, DDX47, DDX49, DDX5, DDX50, DDX51, DDX54, DDX56, DENND1B, DENR, DEPDC5, DEPDC7, DGKI, DHDDS, DHDH, DHRS13, DHRS7, DHX35, DIABLO,
DICER1, DIO1, DIS3, DISP2, DIXDC1, DLAT, DLG1, DLGAP3, DLK2, DLL4, DMAC2L, DMXL1, DNAJA4, DNAJB12, DNAJC11, DNAJC16, DNAJC17, DNAJC19, DNAJC8, DNM2, DNTTIP1, DOCK8, DOK3, DPCD, DPF2,
DPM3, DPP7, DRAM2, DRC11, DRC2, DROSHA, DSN1, DTX1, DTX3L, DUS1L, DUSP1, DUSP23, DUSP8, DXO, DYNC1I2, DYNC2I1, DYRK3, EBI3, EBPL, ECHS1, ECSIT, ECT2L, EDA, EDARADD, EDC4,
EDEM3, EEF1A1, EEF1AKMT1, EEF1AKMT2, EFHB, EFR3B, EFTUD2, EHD2, EID1, EIF2B4, EIF2S1, EIF3G, EIF4G3, ELK1, ELMO2, ELOVL3, ELP6, EMC10, EMC3, EMC4, EME1, EML6, ENDOV, ENGASE, ENTR1,
EPG5, EPHB4, EPS15L1, ERAL1, ERAP1, ERCC1, ERCC6L, ERCC6L2, ERGIC2, ERH, ERI3, ESD, ESS2, ESYT2, ETV4, EWSR1, EXOC4, EXOSC5, EXOSC8, F11R, FADS1, FAF1, FAHD1, FAHD2A, FAM114A2,
FAM120B, FAM161B, FAM167A, FAM171A1, FAM171B, FAM199X, FAM219A, FAM227A, FAM229B, FAM76A, FANCA, FANCD2, FANCG, FASTKD3, FAU, FBRSL1, FBXL18, FBXL6, FBXO10, FBXO11, FBXO25, FBXO28, FBXO31, FBXO33, FBXO4,
FBXO44, FBXO48, FBXW11, FBXW2, FCHSD1, FDFT1, FGFRL1, FHOD3, FIG4, FIGNL1, FIS1, FKBP1B, FLCN, FLVCR2, FLYWCH1, FNBP1, FOCAD, FOS, FOSL1, FOXA3, FOXQ1, FOXRED2, FRMD8, FRS3, FSCN1,
FSD1L, FTO, FTSJ3, FUBP1, FUNDC2, FUZ, FXR2, FYTTD1, FZR1, GABPB2, GABRD, GADD45G, GAK, GALC, GAMT, GARIN5A, GAS2L1, GATD1, GBA1, GBF1, GBP2, GCA, GCC1, GDPD1, GFM2,
GFUS, GGA1, GGA3, GGCT, GGT7, GHITM, GHR, GIMAP7, GIPC1, GLB1L, GLE1, GLMN, GLOD4, GLRX5, GMDS, GMPPB, GMPR2, GNA11, GNAS-AS1, GNL3L, GNPTG, GOLGA1, GOLGA2, GOPC, GORAB,
GOSR2, GPANK1, GPAT3, GPATCH11, GPATCH2, GPATCH8, GPBAR1, GPHN, GPHRB, GPKOW, GPN2, GPR146, GPR162, GPR171, GPRASP1, GPT2, GRAMD1B, GRHL1, GSDMD, GSTCD, GSTP1, GTF2A1, GTF2A1L, GTF2H3, GTF3C3,
GTPBP1, GZF1, H2AC12, H2AC20, H2AC25, H2AC8, H2AZ2, H2BP2, H4C14, HABP4, HACD3, HADHB, HARS1, HARS2, HAT1, HAUS2, HAUS4, HCFC1R1, HDAC11, HDAC5, HDHD3, HDLBP, HEATR5A, HECTD1, HELB,
HELZ2, HGSNAT, HIBADH, HID1, HIF1AN, HINFP, HIRIP3, HIVEP2, HLF, HMBOX1, HMGN2, HMGXB3, HMMR, HNRNPDL, HOMEZ, HOOK3, HOXA13, HPDL, HPGDS, HPS4, HSD17B7, HSPA4L, HTT, HYDIN, HYLS1,
HYOU1, ICAM1, ICMT, IDS, IDUA, IER2, IER3IP1, IFFO1, IFNAR1, IFT122, IFT172, IFT22, IFT25, IFT38, IFT46, IFT56, IFT70B, IGBP1, ILF2, IMMP1L, IMPDH2, INKA1, INO80B, INO80C, INSIG1,
INTS1, INTS13, INTS14, INTS2, IPO5, IQCC, IRAK1BP1, IREB2, IRF6, IRF8, ISG20L2, ISYNA1, ITFG1, ITGB3, ITPA, ITPKA, ITPRIPL1, JAK2, JAK3, JAKMIP2, JAZF1, JDP2, JMJD4, JMJD6, JMJD7,
JOSD2, JPX, KAT7, KATNAL2, KBTBD8, KCNAB3, KCNK10, KCNK6, KCTD21, KCTD3, KCTD7, KDELR3, KHDRBS1, KIF17, KIF19, KIF1C, KIF20B, KIF22, KIF24, KIF2A, KIF2C, KISS1R, KLF4, KLHDC4, KLHL18,
KLHL36, KLK8, KMT5C, KPNB1, KRIT1, KYAT1, KYAT3, L1CAM, LAMP2, LAMTOR3, LANCL1, LDLRAP1, LEKR1, LENG9, LIMS2, LIN37, LINS1, LIX1L, LLGL1, LMBRD1, LMNB2, LMTK3, LPAR2, LPCAT4, LPP,
LRBA, LRFN4, LRIF1, LRP11, LRRC14, LRRC23, LRRC27, LRRC34, LRRC46, LRRC56, LRTOMT, LRWD1, LSM1, LSM14B, LSM2, LSS, LTN1, LYNX1, LYPLA2, LYSMD4, LZTFL1, LZTR1, M6PR, MAD2L2, MADCAM1,
MAEA, MAGI3, MAGOH, MAGT1, MALL, MALT1, MAN2B2, MAN2C1, MANBAL, MAP2K2, MAP2K6, MAP2K7, MAP3K10, MAP3K3, MAP3K4, MAP3K5, MAP3K7, MAPK11, MAPK3, MARCHF8, MARCKSL1, MARF1, MASTL, MAU2, MBOAT2,
MBOAT7, MCOLN1, MCRIP1, MCUB, MDH1, MDH2, MED12, MED14, MED17, MED18, MED23, MED25, MED26, MED9, MEF2A, MEMO1, MEN1, METTL1, METTL15, METTL18, METTL25, METTL2A, MFAP3, MFN2, MFSD1,
MFSD6, MICU1, MICU2, MICU3, MIEF1, MIER1, MIIP, MILR1, MIMS2, MIR2861, MIR3960, MIR9-2, MIS12, MIS18A, MLKL, MLLT1, MLX, MLXIP, MLYCD, MMGT1, MMP11, MMUT, MNAT1, MNDA, MNS1,
MOB1B, MOB2, MOCS2, MOK, MON1B, MON2, MOSPD3, MPC1, MPV17, MPV17L2, MRM2, MRPL12, MRPL14, MRPL16, MRPL21, MRPL27, MRPL34, MRPL37, MRPL43, MRPL46, MRPL48, MRPL53, MRPL58, MRPL9, MRPS10,
MRPS11, MRPS12, MRPS14, MRPS17, MRPS18A, MRPS2, MRPS25, MRPS26, MRPS27, MRPS28, MRPS30, MRRF, MRTFA, MSANTD2, MSH2, MSTO1, MT1A, MTA2, MTBP, MTERF4, MTFR2, MTIF2, MTMR10, MTMR12, MTOR,
MVB12A, MVK, MX2, MXD4, MYCBP, MYL12B, MYO1D, MYO1F, MYO9B, MYZAP, MZT1, NAA30, NAA38, NAA50, NABP2, NAGA, NAGK, NAGLU, NAPSA, NAT10, NAXD, NBEAL1, NBEAL2, NCAPG, NCKAP1,
NCOA4, NDOR1, NDRG1, NDUFA1, NDUFA10, NDUFA13, NDUFA3, NDUFAF1, NDUFAF7, NDUFB6, NDUFC1, NDUFS2, NDUFS3, NDUFS5, NEDD4L, NEK1, NELFE, NEURL2, NEURL4, NFATC2IP, NFE2L3, NFKBIB, NFS1, NFYA, NGDN,
NID2, NIP7, NIPAL1, NKAP, NKAPL, NKIRAS2, NME6, NOL10, NOL7, NOL8, NOS2, NPHP1, NPRL2, NR1H2, NR6A1, NRBF2, NRDC, NRDE2, NRG4, NRGN, NSA2, NSRP1, NSUN3, NSUN5, NT5M,
NTAN1, NTAQ1, NTF4, NTHL1, NTMT1, NUBPL, NUCB1, NUCB2, NUDT1, NUDT8, NUFIP1, NUP155, NUP160, NUP37, NUP98, NXPH3, OAZ1, OCEL1, OGA, OGDHL, OGFOD1, OGFR, OLA1, OLFML2A, OPA1,
ORC4, ORC6, OSBPL6, OSM, OTUD4, OTUD7B, OTULINL, P3H1, P4HA2, P4HTM, PACS1, PACS2, PAF1, PALB2, PAQR7, PARD6A, PARD6B, PARD6G, PARP11, PATL1, PCBP4, PCCA, PCED1B, PCGF3, PCID2,
PCIF1, PCNX4, PCSK7, PDAP1, PDCL3, PDF, PDP2, PDXK, PEBP1, PEF1, PER1, PER2, PER3, PES1, PEX11A, PEX3, PEX6, PFDN1, PFDN2, PGAP2, PGAP6, PGBD1, PGGHG, PGGT1B, PGLS,
PGRMC1, PHF1, PHKA1, PHKA2, PHKB, PHOSPHO2, PHTF1, PI4KB, PICK1, PIGQ, PIGV, PIGX, PIK3C2A, PIK3CB, PIK3CG, PIK3R2, PIK3R4, PIN4, PIP4P1, PIP4P2, PISD, PKD1, PKD2L2, PKMYT1, PKN1,
PKNOX1, PKP2, PLA2G15, PLA2G2C, PLA2G4A, PLCL1, PLEKHA8, PLEKHH2, PLEKHM3, PLIN2, PLIN3, PLK1, PLOD1, PLRG1, PMPCA, PMS1, PNN, PNO1, POC1A, POFUT2, POLA2, POLB, POLD2, POLE3, POLE4,
POLH, POLL, POLR1A, POLR1G, POLR1HASP, POLR2E, POLR2F, POLR2G, POLR2J, POP7, PPAT, PPCDC, PPDPF, PPFIA1, PPFIBP1, PPIB, PPIG, PPIL1, PPIL2, PPIL3, PPIL4, PPIL6, PPM1K, PPP1R15B, PPP4R3B,
PPWD1, PQBP1, PRADC1, PRCP, PRDX6, PRELID1, PRELID2, PRELID3A, PRELID3B, PRIM2, PRIMPOL, PRKAB2, PRKACB, PRKRA, PRMT2, PRMT5, PRNP, PROSER1, PROSER2, PRPF31, PRPF4, PRR12, PRR3, PRRC2A, PRSS41,
PSEN1, PSENEN, PSMA2, PSMB2, PSMB7, PSMC4, PSMC6, PSMD2, PSMD4, PSMD6, PSME1, PSME3, PSMG1, PSMG2, PTCD1, PTCH1, PTDSS2, PTGES2, PTK2, PTPN6, PTPRN2, PTRH1, PTRHD1, PUF60, PUS7L,
PWP2, PWWP2B, PXN, PXYLP1, QDPR, R3HDM4, RAB18, RAB1B, RAB27A, RAB31, RAB34, RAB36, RAB3A, RAB3D, RAB3IL1, RAB5B, RAD50, RAD51C, RAD54B, RAD54L, RALB, RALGAPA2, RAMP2, RANBP2, RANBP6,
RAPGEFL1, RASGEF1B, RASGRP2, RASL11B, RASL12, RBFA, RBM22, RBM28, RBM33, RBM4, RBM41, RBM42, RBM8A, RBSN, RBX1, RECK, RECQL, REEP2, REEP6, RELA, RENBP, REPIN1, REPS2, RERE, RETREG3,
REV3L, REXO1, REXO4, RFC1, RFLNB, RFX1, RFX3, RGCC, RGS10, RGS12, RGS14, RGS2, RGS9, RHEBL1, RHNO1, RHOG, RHOQ, RHOV, RIN3, RING1, RMI2, RMND5B, RNASEH2B, RND1, RNF126,
RNF13, RNF181, RNF20, RNF25, RNF34, RNF44, RNH1, RNPS1, ROCK1, ROMO1, RPAP1, RPL10, RPL13, RPL22L1, RPL23A, RPL29, RPL30, RPL32, RPL4, RPLP2, RPPH1, RPRD1A, RPS13, RPS2, RPS27A,
RPS5, RPS6, RPS6KA4, RPS6KA5, RPS9, RRS1, RSL1D1, RSPH9, RTKN2, RUFY1, RUMY1, RUNDC3A, RUNX3, RWDD2A, RWDD2B, SAMSN1, SAP30BP, SARM1, SAXO4, SAXO6, SAYSD1, SBNO2, SCAF1, SCAF11, SCAF8,
SCFD1, SCG2, SCO2, SDF2, SDHA, SDHC, SDHD, SDR39U1, SEC11A, SEC22B, SEC22C, SEC24B, SELENOK, SENP2, SENP3, SENP8, SERAC1, SERF2, SERHL, SERPINE2, SERTAD3, SESN2, SF3A3, SF3B2, SF3B5,
SFT2D1, SFXN3, SFXN4, SGO1, SGSH, SGTB, SH2D5, SH3BP5L, SHARPIN, SHCBP1L, SHISA5, SHPK, SIAH2, SIRAL2, SIRT1, SIT1, SKIC3, SKIDA1, SLA2, SLAIN2, SLAMF9, SLC10A3, SLC12A9, SLC17A5, SLC19A3,
SLC20A1, SLC25A14, SLC25A28, SLC25A32, SLC25A44, SLC25A5, SLC25A51, SLC26A11, SLC26A2, SLC2A8, SLC30A1, SLC35A2, SLC35C1, SLC35D1, SLC35D2, SLC35F6, SLC38A12, SLC41A2, SLC41A3, SLC45A3, SLC4A1AP, SLC66A3, SLC6A4, SLC7A6, SLC7A6OS,
SLC9A1, SLC9B2, SLF1, SLF2, SMARCAD1, SMARCD1, SMG8, SMIM12, SMIM8, SMOX, SMPD1, SMUG1, SNAP23, SNAP47, SNAPIN, SNHG9, SNORA64, SNORD43, SNORD52, SNORD55, SNORD58B, SNRNP48, SNRPC, SNRPG, SNX14,
SNX18, SNX24, SNX33, SNX4, SNX9, SOCS2, SORCS2, SORD, SP2, SP4, SPAG1, SPAG5, SPATA17, SPATA2, SPATA7, SPC25, SPDYA, SPECC1L, SPEF1, SPPL2B, SPRTN, SPSB1, SPTAN1, SPTLC1, SRBD1,
SREK1IP1, SRP19, SRRM1, SRSF9, SSBP1, SSBP3, SSNA1, SSX2IP, ST3GAL3, ST3GAL5, STAM, STAM2, STAT2, STAT6, STIL, STIP1, STK25, STOM, STOX1, STRADB, STRIP2, STUB1, STX12, STX16, STX18,
STX1A, STXBP1, STXBP5, STXBP5L, SUCLG1, SUCO, SUGP1, SUMF1, SUN1, SURF1, SURF6, SUV39H2, SYNE2, SYNJ2, SYNJ2BP, SYNRG, SYPL1, TACC3, TACO1, TADA2B, TAF10, TAF15, TAF8, TANC2, TAPBPL,
TAPT1, TARS3, TBC1D12, TBC1D16, TBC1D22B, TBC1D2B, TBCK, TC2N, TCAM1P, TCEANC, TCF19, TCN2, TCP1, TCP11L2, TCTN1, TEC, TECPR2, TEFM, TENT5C, TEP1, TERT, TESK2, TFCP2, TFCP2L1, TFDP2,
TFPT, TGS1, THOC1, THOC3, THRA, THSD1, TIMCC, TIMM10B, TIMM21, TIMM22, TIMM8B, TIMM9, TIPE1, TMA7, TMC8, TMCC1, TMCO4, TMED10, TMED5, TMEM101, TMEM107, TMEM120B, TMEM128, TMEM131, TMEM143,
TMEM14C, TMEM164, TMEM167A, TMEM192, TMEM203, TMEM208, TMEM214, TMEM218, TMEM220, TMEM223, TMEM230, TMEM237, TMEM41B, TMEM45A, TMEM50A, TMEM63A, TMEM65, TMEM86A, TMEM9, TMEM9B, TMF1, TMUB1, TMX2, TMX4, TNFRSF11A,
TNFRSF12A, TNFRSF14, TNFSF13B, TNFSF15, TNKS2, TNPO3, TNRC6B, TNRC6C, TOE1, TOM1L2, TOMM22, TOMM40L, TOMM6, TOMM7, TONSL, TOP1MT, TPCN1, TPGS2, TPH2, TPP2, TPT1, TRAF2, TRAIP, TRAK2, TRAM2,
TRAP1, TRAPPC4, TRAPPC6A, TRIM11, TRIM46, TRIM68, TRIOBP, TRMT10B, TRMT2A, TRMT44, TRMT5, TRMT6, TRMU, TSACC, TSG101, TSPAN14, TSPAN6, TSPYL1, TSPYL2, TSPYL3, TSR3, TTC1, TTC14, TTC17, TTC19,
TTC27, TTC4, TTC7B, TTK, TTLL1, TTLL13, TTLL7, TTLL9, TTYH3, TUBB2B, TUBB4B, TULP4, TUT1, TVP23B, TXN2, U2SURP, UAP1L1, UBAC2, UBASH3B, UBE2B, UBE2C, UBE2N, UBE2T, UBE2V1, UBE2V2,
UBTD1, UBXN1, UBXN10, UEVLD, UFM1, UGDH, UPF1, UQCRB, USP18, USP21, USP3, USP30, USP4, USP46, USP48, USP5, USP8, USPL1, UXS1, UXT, VAMP4, VCL, VDAC1, VIM, VMA22,
VPREB3, VPS13B, VPS18, VPS26A, VPS26B, VPS26C, VPS28, VPS29, VPS35, VPS37A, VPS37B, VPS4B, VPS53, VPS9D1, WAS, WDFY1, WDFY4, WDR19, WDR3, WDR31, WDR54, WDR59, WDR5B, WDR62, WDR7,
WDR70, WDR73, WDR74, WHR1, WIZ, WNT10A, WNT11, WRAP73, WRNIP1, WWP1, XPC, XRCC4, XRCC6, YAE1, YARS1, YIPF2, YIPF4, YKT6, YLPM1, YPEL4, YRDC, YWHAB, YWHAG, YWHAQ, ZBTB12,
ZBTB26, ZBTB44, ZBTB48, ZBTB7A, ZBTB9, ZC3H14, ZCCHC10, ZCCHC18, ZDHHC2, ZFP92, ZFYVE1, ZFYVE16, ZFYVE21, ZMYM2, ZNF18, ZNF250, ZNF276, ZNHIT3, ZNRD2, ZNRF3, ZPBP, ZSWIM3, ZSWIM7, ZUP1

Experiment (factor, cell type, genome): MXI1 CH12LX MM9
